# TBL1X

Organism: Homo sapiens
Source: miEAA, NPInter mature

microRNAs (14):
- hsa-miR-7-2-3p
- hsa-miR-889-3p
- hsa-miR-2278
- hsa-miR-624-3p
- hsa-miR-3123
- hsa-miR-760
- hsa-miR-616-3p
- hsa-miR-373-3p
- hsa-miR-556-3p
- hsa-miR-494-3p
- hsa-miR-187-3p
- hsa-miR-3121-3p
- hsa-miR-7-1-3p
- hsa-miR-1267
